Gene set: cell-cell signaling
Species: Homo sapiens
Database: Harmonizome dataset GO Biological Process Annotations 2015
Description: Any process that mediates the transfer of information from one cell to another. (Gene Ontology, GO_0007267)
Link: http://amigo.geneontology.org/amigo/term/GO:0007267
Set type: biological process

Genes (728):
ABAT, ABCC8, ABCC9, ACHE, ACTN2, ADAM10, ADCY1, ADCY2, ADCY3, ADCY4, ADCY5, ADCY6, ADCY7, ADCY8, ADCY9, ADCYAP1, ADGRE5, ADGRG1, ADM, ADORA1, ADORA2A, ADRA1A, ADRA1B, ADRA1D, ADRA2B,
ADRA2C, AFDN, AGT, AIMP1, AKAP5, AKAP9, ALDH2, ALDH5A1, ALS2, AMH, AMPH, ANXA9, AP2A1, AP2A2, AP2B1, AP2M1, AP2S1, APBA1, APBA2, APBA3, APOE, AR, AREG, ARHGEF9, ASH1L,
ASIC2, ASIP, ATXN3, AVP, BARX1, BHLHA15, BMP2, BMP3, BMP4, BRAF, BSN, BST2, C1QA, CACNA1A, CACNA1B, CACNA1C, CACNA1E, CACNA1G, CACNB1, CACNB2, CACNB3, CACNB4, CACNG2, CACNG3, CACNG4,
CACNG8, CAMK2A, CAMK2B, CAMK2D, CAMK2G, CAMK4, CAMKK1, CARTPT, CASQ2, CBLN1, CCL13, CCL15, CCL16, CCL17, CCL18, CCL20, CCL21, CCL22, CCL23, CCL24, CCL26, CCL27, CCL3, CCL5, CCL7,
CCL8, CCN1, CCN2, CCN3, CCN4, CCN5, CCN6, CCR1, CCR5, CD33, CD34, CD70, CD80, CD86, CDC42, CDH8, CDK5, CEACAM6, CGA, CHAT, CHRM1, CHRM2, CHRM3, CHRM4, CHRM5,
CHRNA1, CHRNA10, CHRNA2, CHRNA3, CHRNA4, CHRNA5, CHRNA6, CHRNA9, CHRNB1, CHRNB2, CHRNB3, CHRNB4, CHRND, CHRNE, CHRNG, CHST4, CLSTN3, CMKLR2, CNIH2, CNIH3, CNP, COMT, CORT, CPLX1, CPNE6,
CRB1, CREB1, CRH, CRHBP, CTF1, CTNNB1, CXCL10, CXCL11, CXCL13, CXCL14, CXCL5, CXCL6, CXCL9, DBH, DHH, DLG1, DLG2, DLG3, DLG4, DLGAP1, DLGAP2, DLGAP3, DLGAP4, DLGAP5, DLL1,
DNAJC5, DOC2A, DRD1, DRD2, DRD3, DRD4, DRD5, DTNA, ECE2, EDN1, EDN3, EFNA1, EFNA2, EFNA3, EFNA4, EFNB1, EFNB2, EFNB3, EGR3, ENPEP, EPB41L1, EREG, ESR2, ETV5, FADS1,
FASLG, FAT1, FCRL2, FGF1, FGF10, FGF11, FGF12, FGF13, FGF14, FGF16, FGF17, FGF18, FGF20, FGF21, FGF3, FGF4, FGF5, FGF6, FGF7, FGF8, FGF9, FGFBP1, FGFR1, FGFR2, FGFR3,
FGFR4, FOXA1, FOXL1, FRS2, FZD1, FZD2, GABARAP, GABBR1, GABBR2, GABRA1, GABRA2, GABRA3, GABRA4, GABRA5, GABRA6, GABRB1, GABRB2, GABRB3, GABRD, GABRG1, GABRG2, GABRG3, GABRQ, GABRR1, GABRR2,
GABRR3, GAD1, GAD2, GAL3ST4, GALR2, GALR3, GATA1, GATA3, GATA4, GDF15, GDF5, GDNF, GHRH, GIPC1, GJA1, GJA10, GJA3, GJA4, GJA8, GJB1, GJB2, GJC1, GJC2, GJD2, GLRA1,
GLRB, GLS, GLS2, GLUL, GNAI1, GNAI2, GNAI3, GNAL, GNAT3, GNB1, GNB2, GNB3, GNG10, GNG12, GNG2, GNG3, GNG4, GNG5, GNG7, GNG8, GNGT1, GNGT2, GNRH1, GPR149, GPR176,
GPR50, GRAP, GRAP2, GRB2, GREM1, GRIA1, GRIA2, GRIA3, GRIA4, GRID1, GRID2, GRIK1, GRIK2, GRIK3, GRIK4, GRIK5, GRIN1, GRIN2A, GRIN2B, GRIN2C, GRIN2D, GRIN3A, GRIN3B, GRIP1, GRIP2,
GRM1, GRM2, GRM3, GRM4, GRM5, GRM6, GRM7, GUCA1B, HAP1, HCN1, HCN2, HCN3, HCN4, HCRT, HCRTR1, HCRTR2, HES1, HGF, HILPDA, HIPK1, HIPK2, HMGA2, HOMER1, HOXA11, HOXA5,
HOXC11, HOXD11, HRAS, HRH2, HSPA8, HTR1B, HTR1D, HTR1E, HTR1F, HTR2A, HTR2C, HTR3A, HTR3B, HTR4, HTR6, HTR7, IAPP, IFNA2, IFNA7, IHH, IK, IL10, IL11, IL13, IL15,
IL17A, IL17B, IL17C, IL18, IL1B, IL2, IL22, IL26, IL3, IL36G, IL7, INHA, INHBA, INS, INSL3, INSL4, ITGB2, KCNA1, KCNA10, KCNA2, KCNA3, KCNA4, KCNA5, KCNA6, KCNA7,
KCNAB1, KCNAB2, KCNAB3, KCNB1, KCNB2, KCNC1, KCNC2, KCNC3, KCNC4, KCND1, KCND2, KCND3, KCNF1, KCNG1, KCNG2, KCNG3, KCNG4, KCNH1, KCNH2, KCNH3, KCNH4, KCNH5, KCNH6, KCNH7, KCNH8,
KCNIP2, KCNJ1, KCNJ10, KCNJ11, KCNJ12, KCNJ14, KCNJ15, KCNJ16, KCNJ2, KCNJ3, KCNJ4, KCNJ5, KCNJ6, KCNJ8, KCNJ9, KCNK1, KCNK10, KCNK13, KCNK16, KCNK17, KCNK18, KCNK2, KCNK3, KCNK4, KCNK6,
KCNK7, KCNK9, KCNMA1, KCNMB1, KCNMB2, KCNMB3, KCNMB4, KCNN1, KCNN2, KCNN3, KCNN4, KCNQ1, KCNQ2, KCNQ3, KCNQ4, KCNQ5, KCNS1, KCNS2, KCNS3, KCNV1, KCNV2, KIF1B, KIF5A, KLF10, LALBA,
LGR4, LHB, LHX1, LHX5, LNPEP, LPAR3, LRP5, LRP6, LTA, LTB, MAOA, MAPK1, MBP, MDM2, MERTK, MET, MINK1, MLN, MPZ, MPZL1, MTNR1B, MYCBPAP, MYLK2, MYO5A, MYO6,
NAMPT, NAPA, NCALD, NDP, NEFL, NFE2, NGF, NKX2-1, NMB, NMUR2, NODAL, NOVA1, NPBWR1, NPBWR2, NPFF, NPFFR1, NPFFR2, NPTX1, NPTX2, NPY, NPY5R, NQO1, NR5A1, NRP1, NRXN1,
NRXN2, NRXN3, NSF, NTF3, NTF4, NTSR1, NUDT3, OMP, OPRD1, OPRK1, OPRL1, OPRM1, P2RX1, P2RX2, P2RX3, P2RY11, PAFAH1B1, PANX1, PANX2, PANX3, PCDH1, PCDH8, PCDHB10, PCDHB11, PCDHB13,
PCDHB14, PCDHB16, PCDHB2, PCDHB3, PCDHB4, PCDHB5, PCDHB6, PCDHB9, PCSK1, PCSK5, PDE7B, PDGFA, PDGFB, PDPK1, PDYN, PGF, PGR, PHEX, PICK1, PKP2, PKP4, PLAT, PLCB1, PLCB2, PLCB3,
PLP1, PMCH, PMP22, PNOC, POMC, POU2F1, PPFIA1, PPFIA2, PPFIA3, PPFIA4, PPY, PRKACB, PRKCA, PRKCB, PRKCG, PRKN, PTEN, PTGDR2, PTGIR, PTH, PTHLH, PYY, RAB3A, RAF1, RAPSN,
RASD2, RASGRF1, RASGRF2, RIC3, RIMS1, RIT2, RNF207, RPS6KA1, RPS6KA2, RPS6KA3, RPS6KA6, RRAS, RYR2, S100A9, SALL1, SCN1B, SCN2B, SDCBP, SEMA3B, SEMA4F, SEMA5A, SERPINB3, SFRP1, SFRP2, SH2D1A,
SH3KBP1, SHC3, SHH, SIGLEC6, SIRPG, SIX1, SIX3, SLC12A5, SLC17A7, SLC18A2, SLC18A3, SLC1A1, SLC1A2, SLC1A3, SLC1A4, SLC1A6, SLC22A2, SLC32A1, SLC38A1, SLC38A2, SLC5A7, SLC6A1, SLC6A11, SLC6A12, SLC6A13,
SLC6A2, SLC6A3, SLC6A5, SLITRK5, SMO, SNAP25, SNAP91, SNCB, SNCG, SOX2, SOX8, SOX9, SPRY1, SRD5A2, SST, SSTR1, SSTR2, SSTR3, SSTR4, SSTR5, STAB1, STAC3, STX1A, STXBP1, SYN1,
SYN2, SYPL1, SYT1, SYT5, TAC1, TBX5, TEK, TFAP2A, TFAP2C, TGFB2, TH, TJP1, TMED1, TMOD2, TNC, TNFAIP6, TNFRSF11A, TNFSF10, TNFSF18, TNFSF8, TNFSF9, TOLLIP, TP63, TPGS1, TRH,
TRHDE, TSHB, TSHR, TSPAN32, TSPO, TSPOAP1, TUSC2, TXN, UNC119, UNC13A, UNC13B, UNC13C, USP14, UTS2, VAMP2, VDAC1, VIPR1, VIPR2, WNT1, WNT2, WNT2B, WNT4, WNT5A, WNT6, WNT9A,
WNT9B, XCL1, ZYX
